Organism: Homo sapiens
Source: miEAA, NPInter mature

microRNAs (6):
hsa-miR-199a-5p, hsa-miR-199b-5p, hsa-miR-3129-5p, hsa-miR-382-5p, hsa-miR-409-5p, hsa-miR-760

microRNA set: SF3B14
